Set: regulation of immune response
Species: Homo sapiens
Database: Harmonizome dataset GO Biological Process Annotations 2023
Description: Any process that modulates the frequency, rate or extent of the immune response, the immunological reaction of an organism to an immunogenic stimulus. (Gene Ontology, GO_0050776)
Link: http://amigo.geneontology.org/amigo/term/GO_0050776
Set type: biological process
Association: gene-biological process associations from curated gene annotations
Measurement: association by literature curation

Genes (78):
- ADCY7 (adenylate cyclase 7)
- AHR (aryl hydrocarbon receptor)
- AMBP (alpha-1-microglobulin/bikunin precursor)
- APLP2 (amyloid beta precursor like protein 2)
- APPL1 (adaptor protein, phosphotyrosine interacting with PH domain and leucine zipper 1)
- BCL6 (BCL6 transcription repressor)
- BIRC2 (baculoviral IAP repeat containing 2)
- BIRC3 (baculoviral IAP repeat containing 3)
- C6 (complement C6)
- C7 (complement C7)
- C8A (complement C8 alpha chain)
- C8B (complement C8 beta chain)
- C8G (complement C8 gamma chain)
- C9 (complement C9)
- CASP8 (caspase 8)
- CD22 (CD22 molecule)
- CD276 (CD276 molecule)
- CFP (complement factor properdin)
- CGAS (cyclic GMP-AMP synthase)
- COL3A1 (collagen type III alpha 1 chain)
- CSK (C-terminal Src kinase)
- CXCL13 (C-X-C motif chemokine ligand 13)
- DENND1B (DENN domain containing 1B)
- DHX58 (DExH-box helicase 58)
- ERAP1 (endoplasmic reticulum aminopeptidase 1)
- FCGR1A (Fc gamma receptor Ia)
- FCGR1BP (Fc gamma receptor Ib, pseudogene)
- FCGR2B (Fc gamma receptor IIb)
- FCGR3A (Fc gamma receptor IIIa)
- FCGR3B (Fc gamma receptor IIIb)
- FCRLB (Fc receptor like B)
- FGL1 (fibrinogen like 1)
- FGR (FGR proto-oncogene, Src family tyrosine kinase)
- FKBP1A (FKBP prolyl isomerase 1A)
- FOXP3 (forkhead box P3)
- GPR108 (G protein-coupled receptor 108)
- GPR151 (G protein-coupled receptor 151)
- HLA-DRA (major histocompatibility complex, class II, DR alpha)
- HLA-DRB1 (major histocompatibility complex, class II, DR beta 1)
- HLA-G (major histocompatibility complex, class I, G)
- IFNL1 (interferon lambda 1)
- IL15 (interleukin 15)
- IL4 (interleukin 4)
- IL4I1 (interleukin 4 induced 1)
- INPP5D (inositol polyphosphate-5-phosphatase D)
- INPPL1 (inositol polyphosphate phosphatase like 1)
- IRF1 (interferon regulatory factor 1)
- IRF4 (interferon regulatory factor 4)
- IRF7 (interferon regulatory factor 7)
- LAG3 (lymphocyte activating 3)
- LRP8 (LDL receptor related protein 8)
- LYN (LYN proto-oncogene, Src family tyrosine kinase)
- N4BP1 (NEDD4 binding protein 1)
- NFE2L2 (NFE2 like bZIP transcription factor 2)
- PDCD1 (programmed cell death 1)
- PLA2G1B (phospholipase A2 group IB)
- PLSCR1 (phospholipid scramblase 1)
- PTPN22 (protein tyrosine phosphatase non-receptor type 22)
- RIPK3 (receptor interacting serine/threonine kinase 3)
- RNF135 (ring finger protein 135)
- RSAD2 (radical S-adenosyl methionine domain containing 2)
- SAMHD1 (SAM and HD domain containing deoxynucleoside triphosphate triphosphohydrolase 1)
- SH2D1A (SH2 domain containing 1A)
- SLA2 (Src like adaptor 2)
- SMCR8 (SMCR8-C9orf72 complex subunit)
- SPINK5 (serine peptidase inhibitor Kazal type 5)
- SPN (sialophorin)
- SPNS2 (SPNS lysolipid transporter 2, sphingosine-1-phosphate)
- SPPL2A (signal peptide peptidase like 2A)
- SPPL2B (signal peptide peptidase like 2B)
- SYK (spleen associated tyrosine kinase)
- TGFB2 (transforming growth factor beta 2)
- TIRAP (TIR domain containing adaptor protein)
- TKFC (triokinase and FMN cyclase)
- TNFSF4 (TNF superfamily member 4)
- TREM2 (triggering receptor expressed on myeloid cells 2)
- WDR41 (WD repeat domain 41)
- XIAP (X-linked inhibitor of apoptosis)
